Organism: Homo sapiens
Source: Harmonizome dataset DisGeNET Gene-Disease Associations
Set type: disease
Association: gene-disease associations curated from genetic association studies
Measurement: genetic association by data aggregation from genome-wide association and other genetic association studies

Genes (32):
- TBC1D9 (TBC1 domain family member 9)
- ABCC3 (ATP binding cassette subfamily C member 3)
- ATM (ATM serine/threonine kinase)
- SIRT1 (sirtuin 1)
- SIRT2 (sirtuin 2)
- MYC (MYC proto-oncogene, bHLH transcription factor)
- CCL28 (C-C motif chemokine ligand 28)
- TFRC (transferrin receptor)
- TP53 (tumor protein p53)
- AKT1 (AKT serine/threonine kinase 1)
- KLRC2 (killer cell lectin like receptor C2)
- ABCC1 (ATP binding cassette subfamily C member 1 (ABCC1 blood group))
- DUSP5 (dual specificity phosphatase 5)
- CCND1 (cyclin D1)
- KRT20 (keratin 20)
- LOC102724971 (putative V-set and immunoglobulin domain-containing-like protein IGHV4OR15-8)
- BRAF (B-Raf proto-oncogene, serine/threonine kinase)
- WLS (Wnt ligand secretion mediator)
- ABCB4 (ATP binding cassette subfamily B member 4)
- TCL1A (TCL1 family AKT coactivator A)
- ATR (ATR checkpoint kinase)
- ICAM1 (intercellular adhesion molecule 1)
- FANCB (FA complementation group B)
- TCL1B (TCL1 family AKT coactivator B)
- MS4A1 (membrane spanning 4-domains A1)
- ABCB1 (ATP binding cassette subfamily B member 1)
- LOC102723407 (immunoglobulin heavy variable 4-38-2-like)
- MARCKSL1 (MARCKS like 1)
- FCER2 (Fc epsilon receptor II)
- ITGAX (integrin subunit alpha X)
- CD38 (CD38 molecule)
- PCNA (proliferating cell nuclear antigen)

Gene list: Prolymphocytic Leukemia
Link: https://www.disgenet.org/browser/0/1/0/C0023486
